# Cytosolic phenylalanine-gaa transfer rnas (TRNA-C-PHE-GAA)

Organism: Drosophila melanogaster
Source: FlyBase gene groups

Members (8):
tRNA:Phe-GAA-1-1 tRNA:Phe-GAA-1-2 tRNA:Phe-GAA-1-3 tRNA:Phe-GAA-1-4 tRNA:Phe-GAA-1-5 tRNA:Phe-GAA-1-6 tRNA:Phe-GAA-1-7 tRNA:Phe-GAA-1-8

Identifier: FBgg0000441
Parent terms: subgroup of Cytosolic phenylalanine transfer rnas (TRNA-C-PHE)
